Pathway: surfactant homeostasis pathway
Species: Mus musculus
Database: Rat Genome Database Pathway Ontology annotations
Description: The processes and pathways involved in maintaining steady-state levels of surfactants, surface-active agents that reduce the surface tension of liquids.
Identifier: PW:0000423
Parent terms: is a homeostasis pathway
Child terms with annotated genes: altered surfactant homeostasis pathway (1)
Evidence codes: IMP mutant phenotype; ISS sequence or structural similarity

Genes annotated directly (2):
- Abca3 (ATP-binding cassette, sub-family A member 3): ISS PMID:15985750
- Sftpd (surfactant associated protein D): IMP PMID:10666121
